Agrobacterium tumefaciens: curated Gene Ontology annotations
Source: UniProt-GOA
Evidence codes: EXP inferred from experiment; IDA direct assay; IMP mutant phenotype; IPI physical interaction; ISS sequence or structural similarity

cell outer membrane (cellular component, GO:0009279)
- virB9 (Type IV secretion system protein VirB9): located in, EXP PMID:8405938; located in, EXP PMID:8349563; located in, EXP PMID:10844650
- virB10 (Type IV secretion system protein VirB10): located in, EXP PMID:7665464; located in, EXP PMID:8349563; located in, EXP PMID:10844650
- virB7 (Type IV secretion system outer membrane lipoprotein VirB7): located in, EXP PMID:9023204; located in, EXP PMID:8655494

extracellular region (cellular component, GO:0005576)
- virB1 (Type IV secretion system protein VirB1): located in, ISS
- virB2 (Type IV secretion system pilin protein VirB2): located in, EXP PMID:11371529
- virB7: located in, EXP PMID:11371529

host cell nucleus (cellular component, GO:0042025)
- virE2 (Single-strand DNA-binding protein): located in, IDA in interaction with taxon 176299 PMID:11432846

periplasmic space (cellular component, GO:0042597)
- virB1: located in, EXP PMID:9484895
- virB5 (Type IV secretion system protein VirB5): located in, EXP PMID:9484895; located in, EXP PMID:8655494

pilus (cellular component, GO:0009289)
- virB2: located in, EXP PMID:11093582; located in, EXP PMID:11371529
- virB5: located in, EXP PMID:10601205

plasma membrane (cellular component, GO:0005886)
- virB8 (Type IV secretion system protein VirB8): located in, EXP PMID:8132466; located in, EXP PMID:8349563; located in, EXP PMID:10844650
- virB9: located in, EXP PMID:8655494; located in, EXP PMID:8405938; located in, EXP PMID:9023204
- virB1: located in, EXP PMID:8349563
- virB2: located in, EXP PMID:20656905; located in, EXP PMID:9484895
- virB4 (Type IV secretion system ATPase VirB4): located in, EXP PMID:8349563; located in, EXP PMID:8990298; located in, EXP PMID:8449880
- virD4 (Type IV secretion system-coupling protein VirD4): located in, EXP PMID:9484895; located in, EXP PMID:11952902
- virB3 (Type IV secretion system protein VirB3): located in, EXP PMID:8071199; located in, EXP PMID:8405938; located in, EXP PMID:20348257
- virB10: located in, EXP PMID:2394684; located in, EXP PMID:8349563; located in, EXP PMID:7665464
- virB7: located in, EXP PMID:9023204; located in, EXP PMID:8655494
- virB6 (Type IV secretion system protein VirB6): located in, EXP PMID:9484895; located in, EXP PMID:15612921; located in, EXP PMID:15328612
- virB11 (Type IV secretion system ATPase VirB11): located in, EXP PMID:8349563; located in, EXP PMID:2532360; located in, EXP PMID:7665464

protein-DNA complex (cellular component, GO:0032993)
- traR (Transcriptional activator protein TraR): part of, IMP PMID:15720554

DNA-mediated transformation (biological process, GO:0009294)
- virE2: involved in, IDA PMID:11432846

ATP hydrolysis activity (molecular function, GO:0016887)
- virB4: enables, ISS
- virD4: enables, ISS
- virB11: enables, EXP PMID:2532360

DNA binding (molecular function, GO:0003677)
- virE2: enables, IDA PMID:11432846

DNA-binding transcription activator activity (molecular function, GO:0001216)
- traR: enables, IMP PMID:15720554

acyl-L-homoserine-lactone lactonohydrolase activity (molecular function, GO:0102007)
- attM (N-acyl homoserine lactonase AttM): enables, EXP PMID:11930013

protein binding (molecular function, GO:0005515)
- A6b (Cytokinin glycosidase domain-containing protein): enables, IPI with UniProtKB:P36397 PMID:21156810; enables, IPI with UniProtKB:Q8W3M8 PMID:11884686
- virD2 (T-DNA border endonuclease VirD2): enables, IPI with UniProtKB:Q7D3V8 PMID:18056647
- virB2: enables, IPI with UniProtKB:P0A3W0 PMID:20656905
- virB4: enables, IPI with UniProtKB:P09776 PMID:20656905
- virF (VirF): enables, IPI with UniProtKB:Q39255 PMID:15343337; enables, IPI with UniProtKB:Q9MA75 PMID:15343337
- virE2: enables, IPI with UniProtKB:Q9FPW4 PMID:17496122; enables, IPI with UniProtKB:Q9MA75 PMID:11432846; enables, IPI with UniProtKB:Q52JK6 PMID:17496122

protein folding chaperone (molecular function, GO:0044183)
- A6b: enables, IDA PMID:17890376

transcription cis-regulatory region binding (molecular function, GO:0000976)
- traR: enables, IMP PMID:15720554

urethanase activity (molecular function, GO:0050387)
- amdA (Urethanase): enables, EXP PMID:34148792; enables, EXP PMID:35653287
